Organism: Xenopus laevis
Source: Alliance of Genome Resources disease annotations
Evidence codes: IEA electronic annotation

Associated genes (2):
- cyb5r3.S (cytochrome b5 reductase 3 S homeolog): marker via orthology, IEA based on CYB5R3 (Hsa)
- cyb5r3.L (cytochrome b5 reductase 3 L homeolog): marker via orthology, IEA based on CYB5R3 (Hsa)

Disease: estrogen receptor-negative breast cancer
A hormone receptor-negative breast cancer that is characterized by the absence of estrogen receptors.
Identifier: DOID:0060076
Parent terms: is a hormone receptor-negative breast cancer
